Organism: Homo sapiens
Source: ChEA3 tissue library, upper GI
Content: genes co-expressed with the factor in samples of this tissue

Co-expressed genes (300):
NSUN2, MSX2, KRT7, KRT87P, RP11-500M8.7, TAGLN2, FLII, ULBP3, SOST, TNFAIP2, DDX31, ARHGDIA, SLC25A5P5, NPY4R2, LPCAT1, GEMIN8P4, ITGB4, MYH9, KRT18, PLAU, CAP1, ADGRG1, NRIP3, VOPP1, RPUSD2,
TIGD3, CHRM4, SURF4, MYOF, ARF1, POM121, RP11-95P9.1, GPR39, CCT3, PFN1, GARS1, AGRN, PSMD2, SSTR5, KRT8, INHA, WNT7B, XRCC6, PSPHP1, VAX2, COL17A1, PGAM1, MYBL2, EGFR, HOXD11,
PKM, HOXC13, SLC9A3P2, NEK2P4, AC018641.7, TSSK6, FOXM1, KRT9, NOLC1, PPIAP9, GAPDHP38, MFN2, KRT8P13, FKBP1A, CEP55, AP4E1, POLR3E, SLC39A1, HMX1, SCD, CRYBB2, OXCT2, MTX1LP, GJA3, EIF5A,
POTEKP, COLGALT1, XRCC6P2, RP11-201K10.3, C1QL4, CA5BP1, RPN2, TLX1, SLC1A5, EIF3B, PPIAP19, ITGA3, KRT80, RANGAP1, RP5-961K14.1, VSTM5, RP11-989E6.13, BNIP3P11, PAX7, ALX4, SUMF2, CHMP4B, DUSP5P1, GPRC5D, RP11-757C15.4,
KLK14, FAM53A, ARF3, EIF4H, PPP1R26, PPIAP3, VCP, TPD52L2, CDH3, EEF1A1P16, CDC25B, IRAK1, HOXD13, PRNP, GAPDHP69, ALG1L6P, ACTB, KRT8P48, OAS3, LAMP1, IQCJ-SCHIP1, SAPCD2, ABHD17AP4, CSE1L, G6PD,
KRT18P65, ACTG1, YWHAZP2, POTEF, SRP9P1, RP11-146E13.5, TPM3, DARS2, ANXA2, TEX19, FSCN1, PGAM5, KRT8P51, HOXD12, NONO, ANXA2P1, PIP4K2C, EN1, CAPRIN1, PDIA3, ACTBP1, AEN, NECAB2, AL021546.6, LAMB3,
COTL1, ZMYND15, LHX3, RP11-5P18.10, CCT5, MSN, RP11-262H14.5, ACTG1P15, KCNJ5-AS1, PSAT1, MVB12A, GFM2, YBX1P2, AJUBA, HSPE1P3, KRT8P32, LGALS3BP, SLC3A2, DEFB126, CAPN1, RP11-108O10.8, MCM7, RANP1, FAN1, POP1,
KPNA2, TNFRSF10B, HOXC9, KRT74, KRT8P14, SENP3-EIF4A1, GOT2, GAPDHP65, UCN2, POLD2P1, HMGA1P8, AHCY, CCT6A, YWHAG, CHCHD2, EMX1, AARS1, RP5-850E9.3, ACTG1P1, TNFRSF12A, SSU72L5, CYP24A1, BRMS1, VAV2, NCAPD2,
ST6GALNAC2, KRT8P42, HOXC10, RRP36, ZNF488, GTF2IP5, EIF4A1P7, FERMT1, RP11-603B24.2, LMNB1, CHCHD2P8, RP11-540B6.2, YBX1, SENP3, ALPP, NOL8, MARS1, SPR, CAPZA1, PADI3, SERINC2, AHSA1, KRT18P28, GART, ARPC1B,
HSP90AB1, DAG1, RP11-550F7.1, EIF4A1P10, CTD-3074O7.11, NUP210, LAMC2, BCAP31, DIP2B, FLNB, ISG15, HNRNPA3P12, RALY, RP11-261C10.7, KRT18P20, CCT5P2, SSU72L2, CCNE1, UNC13D, F11R, PABPC1, AC002985.3, SRC, KRT18P23, HNRNPA1P8,
FTH1P3, TUBB4B, MLF2, TUBA4A, SNRNP200, ALDOA, CORO1C, GAPDH, FASN, KLK6, HTATIP2, ENPP7P10, CAPZB, SEC16A, PRPS1P2, MATN3, ANXA8, APOBEC3B, TVP23C-CDRT4, GLUD1, UBQLN4P1, HSPE1-MOB4, RP4-641G12.4, WNT3A, NQO1,
PSMD3, PXN, ITGA2, TSSK5P, AZIN1, OR7C2, UGT1A6, RP11-244F12.1, PLK1, EEF1A1P29, ACTG1P24, FIBCD1, KRT8P7, EEF1A2, ATIC, ELF4, MMP14, DDX49, ZNF572, RP11-571M6.15, SLC25A5, RPL4P1, PTPN1, ITGA6, TP53TG5

Transcription factor: DNTTIP1 (deoxynucleotidyltransferase terminal interacting protein 1)
